Organism: Homo sapiens
Source: Enrichr library GeneSigDB
Set type: gene signatures transcribed from tables of published papers
Resource: https://pubmed.ncbi.nlm.nih.gov/22110038/

Genes (271):
ITGAV, CELA1, MADCAM1, MMP12, PRG3, CTSK, CD44, FBN1, ITGA11, ADAMTSL1, EMILIN1, NMRK2, MMP8, ADRM1, MMP17, P4HB, VTN, SELE, AP000926.1, P4HA2, SPINT1, MMP9, MMP2, ADAM29, CTSZ,
CTSB, COL2A1, ADAMDEC1, MARCO, PRSS16, ADAM9, LAMA3, SERPINA6, MMP15, ADAMTS15, CHPF, ITGA1, CORIN, PRSS21, FANK1, SENP6, ITGA3, STIM2, PI16, SATB1, HSPG2, ADAMTS8, ADAM12, ADAM23, CTSH,
ECM1, CHST11, CHST3, ITGB5, ITGA8, AC092535.1, CHST13, COL13A1, MMP1, PRSS50, TMPRSS4, ADAM20, CTSV, SPON1, TNR, FBLN2, ITGA9, VCAM1, COL4A1, CTSG, FBLN1, AC012100.1, HPN, ADAMTS20, MMP27,
ADAMTS12, AL731563.2, COL8A2, COL4A2, APP, LAMB2, AC011479.3, COL1A2, PCOLCE, MMP21, IMMP2L, MMP23B, FLRT3, STIM1, TNXB, JAM2, MASP1, ADAM2, VWF, TNC, COL5A3, MMP25, LAMA4, EMILIN2, PSMB8,
ITGB1, COL7A1, TIMP1, CSPG5, ADAM8, COL16A1, LAMC2, CTSF, COL4A6, ESAM, P4HA3, ADAMTS18, HAPLN2, ADAMTS2, CIB2, ADAMTS7, LRFN5, COL9A2, HABP2, ITGB8, ADAMTS19, ITGA6, IMPG2, RCE1, PRSS22,
SERPINA3, LAMC1, ADAMTSL2, SLPI, ICAM3, PCLO, ADAMTSL4-AS1, SENP1, ADAMTS4, ILKAP, COL25A1, ITGAL, COL9A3, COL15A1, SENP3, MMP19, CELA2A, TMPRSS2, SPARCL1, PI15, FBLN5, CTSS, CEACAM7, HYAL1, PRSS23,
MMP3, ADAMTS3, CERCAM, HAS2, ADAMTS1, BST2, ADAM22, SRRM2, COL5A2, CTSW, CD47, GZMH, ITGB7, ITGAE, FCN1, LAMB1, MMP24, HMMR, ICAM5, LRFN4, CEACAM8, SPOCK3, ILK, PLOD2, ADAM33,
HAS3, AP000843.2, ICAM4, COL1A1, ADAM15, COL12A1, SMOC2, COL6A1, COLQ, ICAM2, CLPP, PRG2, SDF2, FSD1, MMP16, MBTPS1, SERPINH1, FBN3, NGRN, CERT1, COMP, FBN2, HTRA3, CEACAM6, COL6A3,
ADAMTS14, SERPINA5, STAG1, LRFN3, ADAMTSL5, CTSE, MCAM, CHMP1A, ICAM1, MMP10, CTSO, ADAM7, MMP11, MMP7, ADAMTSL3, CTSD, ADAMTS10, IMPG1, CHL1, PRSS12, LAMB3, SDC2, CLPX, MMP13, ITGB3BP,
MMP14, ADAM11, ADAM19, COL14A1, SPOCK2, SPINK4, ADAMTS5, ELANE, SERPINA7, COL9A1, ITGBL1, HYAL2, SPARC, GZMK, CELA2B, COL4A5, COL18A1, SERPINA10, MGP, COL3A1, SPINK5, LAMA5, LRG_5, MMP28, STAG3,
LAMA2, COL6A2, ADAM10, SRRM1, ITGAM, BST1, ITGB2, APAF1, ADAM28, MATN1, PI3, PLOD3, CEACAM1, ITGA5, CIB3, ITGA7, COL21A1, ADAM17, CTSC, CHSY1, NAPSB

Gene list: 18044827-Table2
Study: PMID:18044827
